Disease: bladder exstrophy-epispadias-cloacal exstrophy complex
Species: Danio rerio
Database: Alliance of Genome Resources disease annotations
Description: A physical disorder that is characterized as a spectrum of anomalies involving the urinary tract, genital tract, musculoskeletal system and sometimes the intestinal tract.
Identifier: DOID:0080173
Synonyms: Bladder Exstrophy and Epispadias Complex; BLADDER EXSTROPHY-EPISPADIAS-CLOACAL EXTROPHY COMPLEX; exstrophy-epispadias complex
Parent terms: is a physical disorder; is a Epispadias
Child terms with annotated genes: bladder exstrophy (1)
Evidence codes: IEA electronic annotation

Associated genes (1):
- tp63 (tumor protein p63): implicated via orthology, IEA based on TP63 (Hsa)
